GO term: B cell proliferation
Species: Mus musculus
Database: Gene Ontology annotations
Description: The expansion of a B cell population by cell division. Follows B cell activation.
Identifier: GO:0042100
Synonyms: B lymphocyte proliferation; B-cell proliferation; B-lymphocyte proliferation
Parent terms: is a B cell activation; is a lymphocyte proliferation
Child terms with annotated genes: B cell proliferation involved in immune response (6); B cell homeostatic proliferation (2)
Aspect: biological process
Evidence codes: IDA direct assay; IEA electronic annotation; IGI genetic interaction; IMP mutant phenotype; ISO sequence orthology; ISS sequence or structural similarity; NAS non-traceable author statement

Genes annotated directly (31):
- Abl1 (Abl proto-oncogene 1, non-receptor tyrosine kinase): acts upstream of or within, IMP (occurs in spleen) PMID:19228876
- Bcl2 (B cell leukemia/lymphoma 2): acts upstream of or within, ISO PMID:1373874
- Card11 (caspase recruitment domain family, member 11): acts upstream of or within, IMP PMID:12818158
- Cd180 (CD180 antigen): involved in, IDA PMID:12714520
- Cd19 (CD19 antigen): involved in, IDA PMID:12714520
- Cd27 (CD27 antigen): involved in, NAS PMID:9692890
- Cd40lg (CD40 ligand): involved in, ISS; IEA; ISO
- Cd70 (CD70 antigen): involved in, ISS; IEA; ISO
- Cd79a (CD79A antigen (immunoglobulin-associated alpha)): involved in, IMP PMID:16860757
- Cr2 (complement receptor 2): involved in, ISO
- Ctps1 (cytidine 5'-triphosphate synthase 1): involved in, ISS; IEA; ISO
- Fosl2 (fos-like antigen 2): acts upstream of or within, IMP PMID:28566276
- Hspd1 (heat shock protein 1 (chaperonin)): involved in, IEA; ISO
- Ifnb1 (interferon beta 1, fibroblast): involved in, IMP PMID:14597717
- Ighe (Immunoglobulin heavy constant epsilon): involved in, ISO
- Il7r (interleukin 7 receptor): acts upstream of or within, IGI with Vpreb1a PMID:15909309; IGI with Vpreb1b PMID:15909309; IMP PMID:15909309
- Il9 (interleukin 9): acts upstream of or within, IGI with Il9r PMID:30082831
- Il9r (interleukin 9 receptor): acts upstream of or within, IGI with Il9 PMID:30082831
- Lef1 (lymphoid enhancer binding factor 1): acts upstream of or within, IMP PMID:10933391
- Lyn (Lyn proto-oncogene, Src family tyrosine kinase): involved in, IDA PMID:12714520
- Mef2c (myocyte enhancer factor 2C): involved in, IMP PMID:18438409
- Muc19 (mucin 19): acts upstream of or within, IMP PMID:37475871
- Nfkbiz (nuclear factor of kappa light polypeptide gene enhancer in B cells inhibitor, zeta): involved in, IMP PMID:23728777; IMP PMID:25124037
- Pcyt1a (phosphate cytidylyltransferase 1, choline, alpha isoform): involved in, IMP PMID:19139091
- Prkcd (protein kinase C, delta): acts upstream of or within, IMP PMID:11976687
- Ptprc (protein tyrosine phosphatase receptor type C): involved in, IMP PMID:8334701
- Rasgrp1 (RAS guanyl releasing protein 1): involved in, IEA; ISO
- Shb (src homology 2 domain-containing transforming protein B): acts upstream of or within, IDA PMID:11786382
- Vav1 (vav guanine nucleotide exchange factor 1): involved in, IDA PMID:12714520
- Vpreb1a (V-set pre-B cell surrogate light chain 1A): acts upstream of or within, IGI with Il7r PMID:15909309; IGI with Vpreb1b PMID:15909309; IMP PMID:15909309 | involved in, IEA
- Vpreb1b (V-set pre-B cell surrogate light chain 1B): acts upstream of or within, IGI with Il7r (occurs in spleen) PMID:15909309; IGI with Vpreb1a (occurs in spleen) PMID:15909309 | involved in, IEA

Further genes annotated to more specific terms (5):
Bax, Gapt, Plcl2, Rag2, Tlr4
